# corpus callosum development

Organism: Bos taurus
Source: Gene Ontology annotations
Aspect: biological process
Evidence codes: IEA electronic annotation

The process whose specific outcome is the progression of the corpus callosum over time, from its formation to the mature structure. The corpus callosum is a thick bundle of nerve fibers comprising a commissural plate connecting the two cerebral hemispheres. It consists of contralateral axon projections that provide communication between the right and left cerebral hemispheres.

Genes annotated directly (2):
- EPHB2 (EPH receptor B2): involved in, IEA
- RTN4RL1 (reticulon 4 receptor like 1): involved in, IEA

Further genes annotated to more specific terms (2):
- C5H12orf57 (chromosome 5 C12orf57 homolog)
- PAFAH1B1 (platelet activating factor acetylhydrolase 1b regulatory subunit 1)

Identifier: GO:0022038
Parent terms: is a animal gross anatomical part developmental process; part of telencephalon development
Child terms with annotated genes: corpus callosum morphogenesis (2)
